Curated Gene Ontology annotations of one organism
Evidence codes: ISS sequence or structural similarity

mitochondrial inner membrane (cellular component, GO:0005743)
- MT-CYB (Cytochrome b): located in, ISS

Organism: Trinomys iheringi
